Organism: Mus musculus
Source: miEAA, GO Annotations indirect mature

microRNAs (15):
- mmu-miR-1192
- mmu-miR-141-3p
- mmu-miR-145a-5p
- mmu-miR-199a-5p
- mmu-miR-200a-3p
- mmu-miR-2136
- mmu-miR-23a-3p
- mmu-miR-23b-3p
- mmu-miR-31-5p
- mmu-miR-335-3p
- mmu-miR-466d-5p
- mmu-miR-466i-5p
- mmu-miR-466k
- mmu-miR-466l-5p
- mmu-miR-495-3p

microRNA set: substantia propria of cornea development (GO:1903701)
